Organism: Mus musculus
Source: Alliance of Genome Resources disease annotations
Evidence codes: IEA electronic annotation; TAS traceable author statement

Associated genes (21):
- Cchcr1 (coiled-coil alpha-helical rod protein 1): implicated, TAS (Cchcr1<em1Aoka>) PMID:32580135
- Ctla4 (cytotoxic T-lymphocyte-associated protein 4): implicated via orthology, IEA based on CTLA4 (Hsa)
- Dnmt1 (DNA methyltransferase 1): marker via orthology, IEA based on DNMT1 (Hsa)
- Ehmt2 (euchromatic histone lysine N-methyltransferase 2): marker via orthology, IEA based on EHMT2 (Hsa)
- H2-Aa (histocompatibility 2, class II antigen A, alpha): implicated via orthology, IEA based on HLA-DQA1 (Hsa)
- H2-Ab1 (histocompatibility 2, class II antigen A, beta 1): implicated via orthology, IEA based on HLA-DQB1 (Hsa)
- Hdac1 (histone deacetylase 1): marker via orthology, IEA based on HDAC1 (Hsa)
- Hdac2 (histone deacetylase 2): marker via orthology, IEA based on HDAC2 (Hsa)
- Hdac7 (histone deacetylase 7): marker via orthology, IEA based on HDAC7 (Hsa)
- Il18 (interleukin 18): implicated via orthology, IEA based on IL18 (Hsa)
- Il1rn (interleukin 1 receptor antagonist): implicated via orthology, IEA based on IL1RN (Hsa)
- Il2 (interleukin 2): implicated via orthology, IEA based on IL2 (Hsa)
- Kdm1a (lysine (K)-specific demethylase 1A): marker via orthology, IEA based on KDM1A (Hsa)
- Kdm4a (lysine (K)-specific demethylase 4A): marker via orthology, IEA based on KDM4A (Hsa)
- Kdm4b (lysine (K)-specific demethylase 4B): marker via orthology, IEA based on KDM4B (Hsa)
- Kdm4c (lysine (K)-specific demethylase 4C): marker via orthology, IEA based on KDM4C (Hsa)
- Kdm5a (lysine demethylase 5A): marker via orthology, IEA based on KDM5A (Hsa)
- Mx1 (MX dynamin-like GTPase 1): implicated via orthology, IEA based on MX1 (Hsa)
- Mx2 (MX dynamin-like GTPase 2): implicated via orthology, IEA based on MX1 (Hsa)
- Notch4 (notch 4): implicated via orthology, IEA based on NOTCH4 (Hsa)
- Ptpn22 (protein tyrosine phosphatase, non-receptor type 22 (lymphoid)): implicated via orthology, IEA based on PTPN22 (Hsa)

Disease: alopecia areata
An autoimmune disease resulting in the loss of hair on the scalp and elsewhere on the body initially causing bald spots.
Identifier: DOID:986
Synonyms: alopecia circumscripta; circumscribed alopecia
Parent terms: is a autoimmune disease of skin and connective tissue; is a alopecia
